# carnitine metabolic process (GO:0009437)

Organism: Homo sapiens
Source: miEAA, GO Annotations indirect mature

microRNAs (100):
- hsa-miR-221-3p
- hsa-miR-4296
- hsa-miR-302a-3p
- hsa-miR-4293
- hsa-miR-520g-3p
- hsa-miR-6778-3p
- hsa-miR-4757-5p
- hsa-miR-150-5p
- hsa-miR-520c-3p
- hsa-miR-4666b
- hsa-miR-4668-5p
- hsa-miR-548c-3p
- hsa-miR-302d-3p
- hsa-miR-6893-3p
- hsa-miR-551b-5p
- hsa-miR-4438
- hsa-miR-615-3p
- hsa-miR-4731-5p
- hsa-miR-623
- hsa-miR-5581-3p
- hsa-miR-106a-5p
- hsa-miR-6744-3p
- hsa-miR-520h
- hsa-miR-194-3p
- hsa-miR-373-3p
- hsa-miR-211-5p
- hsa-miR-1322
- hsa-miR-5589-5p
- hsa-miR-302b-3p
- hsa-miR-20b-5p
- hsa-miR-7162-3p
- hsa-miR-6781-5p
- hsa-miR-372-3p
- hsa-miR-153-5p
- hsa-miR-16-5p
- hsa-miR-520d-3p
- hsa-miR-4707-3p
- hsa-miR-4517
- hsa-miR-519d-3p
- hsa-miR-3938
- hsa-miR-520b-3p
- hsa-miR-512-3p
- hsa-miR-378a-3p
- hsa-miR-3667-3p
- hsa-miR-6506-5p
- hsa-miR-4786-5p
- hsa-miR-370-3p
- hsa-miR-20a-5p
- hsa-miR-197-3p
- hsa-miR-155-5p
- hsa-miR-186-3p
- hsa-miR-619-5p
- hsa-miR-1272
- hsa-miR-1229-3p
- hsa-miR-4322
- hsa-miR-4258
- hsa-miR-520a-3p
- hsa-miR-544b
- hsa-miR-4284
- hsa-miR-3622b-3p
- hsa-miR-106b-5p
- hsa-miR-6869-3p
- hsa-miR-204-5p
- hsa-miR-299-3p
- hsa-miR-526b-3p
- hsa-miR-34a-5p
- hsa-miR-1250-3p
- hsa-miR-6716-5p
- hsa-miR-5006-3p
- hsa-miR-5089-5p
- hsa-miR-6878-3p
- hsa-miR-6811-3p
- hsa-miR-4698
- hsa-miR-6514-3p
- hsa-miR-33a-5p
- hsa-miR-4755-5p
- hsa-miR-4768-3p
- hsa-miR-1298-5p
- hsa-miR-3622a-3p
- hsa-miR-8063
- hsa-miR-7977
- hsa-miR-7151-3p
- hsa-miR-4265
- hsa-miR-214-5p
- hsa-miR-4433a-3p
- hsa-miR-212-5p
- hsa-miR-129-5p
- hsa-miR-6847-3p
- hsa-miR-302c-3p
- hsa-miR-335-5p
- hsa-miR-520e-3p
- hsa-miR-302e
- hsa-miR-3074-5p
- hsa-miR-6789-3p
- hsa-miR-6877-5p
- hsa-miR-17-5p
- hsa-miR-93-5p
- hsa-miR-24-3p
- hsa-miR-6849-3p
- hsa-miR-1324
